positive regulation of insulin-like growth factor receptor signaling pathway (GO:0043568)
Mus musculus, miEAA, GO Annotations indirect mature

microRNAs (36):
mmu-let-7b-5p, mmu-miR-133a-3p, mmu-miR-136-5p, mmu-miR-143-3p, mmu-miR-146a-5p, mmu-miR-148a-3p, mmu-miR-149-5p, mmu-miR-15a-5p, mmu-miR-17-5p, mmu-miR-18a-5p, mmu-miR-190a-5p, mmu-miR-19b-3p, mmu-miR-1a-3p, mmu-miR-24-3p, mmu-miR-29a-3p, mmu-miR-29b-3p, mmu-miR-3065-5p, mmu-miR-3090-5p, mmu-miR-329-3p, mmu-miR-340-5p, mmu-miR-342-3p, mmu-miR-344d-3p, mmu-miR-344e-3p, mmu-miR-346-3p, mmu-miR-34b-5p,
mmu-miR-362-3p, mmu-miR-362-5p, mmu-miR-377-3p, mmu-miR-410-3p, mmu-miR-425-5p, mmu-miR-466i-3p, mmu-miR-466l-3p, mmu-miR-494-3p, mmu-miR-503-5p, mmu-miR-541-5p, mmu-miR-98-5p
